formation of primary germ layer (GO:0001704)
Homo sapiens, miEAA, GO Annotations indirect mature

microRNAs (30):
hsa-miR-1184 hsa-miR-1205 hsa-miR-124-3p hsa-miR-1304-3p hsa-miR-17-3p hsa-miR-193b-3p hsa-miR-221-3p hsa-miR-2277-3p hsa-miR-2278 hsa-miR-2467-3p hsa-miR-3158-5p hsa-miR-3678-3p hsa-miR-375-3p hsa-miR-3917 hsa-miR-3976 hsa-miR-4273 hsa-miR-4639-3p hsa-miR-4677-5p hsa-miR-4695-5p hsa-miR-4722-5p hsa-miR-485-5p hsa-miR-544a hsa-miR-603 hsa-miR-6078 hsa-miR-6165
hsa-miR-6720-3p hsa-miR-6739-3p hsa-miR-6884-5p hsa-miR-7-5p hsa-miR-7156-5p
